# response to odorant

Organism: Gallus gallus
Source: Gene Ontology annotations
Aspect: biological process
Evidence codes: IBA biological aspect of ancestor; IEA electronic annotation

Any process that results in a change in state or activity of a cell or an organism (in terms of movement, secretion, enzyme production, gene expression, etc.) as a result of an odorant stimulus. An odorant is any substance capable of stimulating the sense of smell.

Genes annotated directly (2):
- SLC24A4 (solute carrier family 24 member 4): involved in, IEA
- CFAP69 (cilia and flagella associated protein 69): involved in, IBA; IEA

Identifier: GO:1990834
Parent terms: is a response to chemical
